Organism: Xenopus laevis
Source: Alliance of Genome Resources disease annotations
Evidence codes: IEA electronic annotation

Associated genes (2):
- krt17.L (keratin 17 L homeolog): implicated via orthology, IEA based on KRT17 (Hsa)
- krt17.S (keratin 17 S homeolog): implicated via orthology, IEA based on KRT17 (Hsa)

Disease: pachyonychia congenita
A syndrome that is characterized by hypertrophic nails and hyperkeratosis of the hands and feet and has material basis in gene mutations that result in changes in keratin.
Identifier: DOID:0050449
Synonyms: congenital pachyonychia; congenital pachyonychias; pachyonychia congenita syndrome; PC-K6A
Parent terms: is a autosomal dominant disease; is a ectodermal dysplasia; is a nail disease
Child terms with annotated genes: steatocystoma multiplex (2)
